GO term: positive regulation of angiogenesis
Species: Gallus gallus
Database: Gene Ontology annotations
Description: Any process that activates or increases angiogenesis.
Identifier: GO:0045766
Synonyms: up regulation of angiogenesis; up-regulation of angiogenesis; upregulation of angiogenesis
Parent terms: is a regulation of angiogenesis; is a positive regulation of vasculature development
Regulates: positively regulates angiogenesis
Child terms with annotated genes: positive regulation of vascular wound healing (2); positive regulation of sprouting angiogenesis (13); positive regulation of blood vessel branching (2)
Aspect: biological process
Evidence codes: IBA biological aspect of ancestor; IEA electronic annotation; IMP mutant phenotype; ISS sequence or structural similarity

Genes annotated directly (8):
- FGF1 (fibroblast growth factor 1): involved in, ISS
- TIE1 (tyrosine kinase with immunoglobulin like and EGF like domains 1): involved in, IBA
- FGF2 (fibroblast growth factor 2): involved in, IMP PMID:7601314; ISS
- GATA2 (GATA binding protein 2): involved in, IBA
- VEGFRKDRL (vascular endothelial growth factor receptor kdr-like): involved in, IBA
- BTG1 (BTG anti-proliferation factor 1): involved in, ISS
- CHRNA7 (cholinergic receptor nicotinic alpha 7 subunit): involved in, ISS PMID:8145738
- VEGFA (vascular endothelial growth factor A): involved in, ISS

Genes annotated directly: involved in, IEA (47):
- HSPB1 (heat shock protein family B (small) member 1)
- VEGFC (vascular endothelial growth factor C)
- HIPK2 (homeodomain interacting protein kinase 2)
- TLR3 (toll like receptor 3)
- FLT1 (fms related receptor tyrosine kinase 1)
- ITGB1 (integrin subunit beta 1)
- F3 (coagulation factor III, tissue factor)
- EPHA1 (EPH receptor A1)
- AGO2 (argonaute 2, RISC catalytic component)
- PDCD6 (programmed cell death 6)
- NOS3 (nitric oxide synthase 3)
- GATA4 (GATA binding protein 4)
- ANGPT4 (angiopoietin 4)
- MTDH (metadherin)
- WNK1 (WNK lysine deficient protein kinase 1)
- PAK4 (p21 (RAC1) activated kinase 4)
- HMOX1 (heme oxygenase 1)
- SFRP2 (secreted frizzled related protein 2)
- AGGF1 (angiogenic factor with G-patch and FHA domains 1)
- HIF1A (hypoxia inducible factor 1 alpha subunit)
- GREM1 (gremlin 1, DAN family BMP antagonist)
- HYAL1 (hyaluronoglucosaminidase 1)
- JUP (junction plakoglobin)
- THBS1 (thrombospondin 1)
- ZC3H12A (zinc finger CCCH-type containing 12A)
- GATA6 (GATA binding protein 6)
- SMOC2 (SPARC related modular calcium binding 2)
- PIK3R6 (phosphoinositide-3-kinase regulatory subunit 6)
- PRKCB (protein kinase C beta)
- CD34 (CD34 molecule)
- AKT3 (AKT serine/threonine kinase 3)
- A0A8V0ZHG0
- ETS1 (v-ets avian erythroblastosis virus E26 oncogene homolog 1)
- PLCG1 (phospholipase C gamma 1)
- CYP1B1 (cytochrome P450 family 1 subfamily B member 1)
- BRCA1 (BRCA1 DNA repair associated)
- ISL1 (ISL LIM homeobox 1)
- PRKCA (protein kinase C alpha)
- GDF2 (growth differentiation factor 2)
- SIRT1 (sirtuin 1)
- ANGPTL3 (angiopoietin like 3)
- EMP2 (epithelial membrane protein 2)
- NINJ1 (ninjurin 1)
- PRKD1 (protein kinase D1)
- CDH5 (cadherin 5)
- AQP1 (aquaporin 1)
- PTK2B (protein tyrosine kinase 2 beta)

Genes annotated directly: involved in, IBA; IEA (5):
EMILIN2, KDR, MYDGF, RAPGEF3, TEK

Further genes annotated to more specific terms (16):
- DSG2 (desmoglein 2)
- ABL1 (ABL proto-oncogene 1, non-receptor tyrosine kinase)
- PKLR (pyruvate kinase, liver and RBC)
- DLL1 (delta like canonical Notch ligand 1)
- JAK1 (Janus kinase 1)
- A0A8V0YHD2
- JMJD8 (jumonji domain containing 8)
- CLIC3 (chloride intracellular channel 3)
- S100A1 (S100 calcium binding protein A1)
- TNN (tenascin N)
- A0A8V0ZI40
- A0A8V0XX09
- CTNNB1 (catenin beta 1)
- IL10 (interleukin 10)
- JCAD (junctional cadherin 5 associated)
- TGM2 (transglutaminase 2)
